GO term: wax biosynthetic process
Species: Arabidopsis thaliana
Database: Gene Ontology annotations
Description: The chemical reactions and pathways resulting in the formation of wax, which includes C16 and C18 fatty acids.
Identifier: GO:0010025
Synonyms: wax anabolism; wax biosynthesis; wax formation; wax synthesis
Parent terms: is a wax metabolic process; is a fatty acid derivative biosynthetic process
Aspect: biological process
Evidence codes: IBA biological aspect of ancestor; IDA direct assay; IGI genetic interaction; IMP mutant phenotype

Genes annotated directly (25):
- ABCG12 (ABC-2 type transporter family protein): acts upstream of or within, IMP PMID:11336252 | involved in, IMP PMID:26965486; IBA
- ABCG15 (ABC-2 type transporter family protein): involved in, IBA
- ACLA-1 (ATP-citrate lyase A-1): acts upstream of or within, IMP PMID:15608338
- AT1G06360 (Fatty acid desaturase family protein): acts upstream of or within, IMP PMID:33890667
- AT1G21540 (AMP-dependent synthetase and ligase family protein): involved in, IDA PMID:34942034; IMP PMID:34942034
- AT3G21080 (ABC transporter-like protein): involved in, IBA
- AT3G49210 (O-acyltransferase (WSD1-like) family protein): acts upstream of or within, IDA PMID:30729606
- AT4G13840 (HXXXD-type acyl-transferase family protein): involved in, IMP PMID:23384041
- AT5G02890 (HXXXD-type acyl-transferase family protein): acts upstream of or within, IMP PMID:28184233
- AT5G12420 (O-acyltransferase (WSD1-like) family protein): acts upstream of or within, IDA PMID:30729606
- ATCES1 (Alkaline phytoceramidase (aPHC)): involved in, IMP PMID:25619405
- BCAT-1 (branched-chain amino acid transaminase 1): involved in, IMP PMID:41706543
- CER1 (Fatty acid hydroxylase superfamily): acts upstream of or within, IMP PMID:1847001; IMP PMID:8718622
- CER10 (3-oxo-5-alpha-steroid 4-dehydrogenase family protein): acts upstream of or within, IMP PMID:15829606; IMP PMID:1847001
- CER2 (HXXXD-type acyl-transferase family protein): acts upstream of or within, IMP PMID:8820603
- CER3 (Fatty acid hydroxylase superfamily): acts upstream of or within, IMP PMID:12724542; IMP PMID:17624331; IMP PMID:8811860
- CER4 (Jojoba acyl CoA reductase-related male sterility protein): acts upstream of or within, IMP PMID:16980563; IMP PMID:1847001
- CER9 (RING/U-box superfamily protein): acts upstream of or within, IMP PMID:12228482; IMP PMID:22635115
- CYP96A15 (cytochrome P450, family 96, subfamily A, polypeptide 15): acts upstream of or within, IMP PMID:17905869
- KCS1 (3-ketoacyl-CoA synthase 1): acts upstream of or within, IDA PMID:10074711; IMP PMID:10074711
- KCS6 (3-ketoacyl-CoA synthase 6): acts upstream of or within, IMP PMID:10330468
- LACS1 (AMP-dependent synthetase and ligase family protein): acts upstream of or within, IMP PMID:12228482; IMP PMID:19392700 | involved in, IBA
- RDR1 (RNA-dependent RNA polymerase 1): acts upstream of or within, IGI with CER7 PMID:22689894
- SGS3 (XS domain-containing protein / XS zinc finger domain-containing protein-like protein): acts upstream of or within, IGI with CER7 PMID:22689894
- WSD1 (O-acyltransferase (WSD1-like) family protein): acts upstream of or within, IMP PMID:18621978 | involved in, IMP PMID:30729606

Shown not to apply (1):
- PRT6 (proteolysis 6): involved in, IMP PMID:17624331
